# GO0009101 glycoprotein biosynthetic process

Organism: Mus musculus
Source: miEAA, miRWalk GO mature

microRNAs (5):
- mmu-miR-9-5p
- mmu-miR-19b-3p
- mmu-miR-15a-5p
- mmu-miR-7b-5p
- mmu-miR-124-3p
